Relations of Homo sapiens EVI2B in curated interaction databases, through Pathway Commons

EVI2B interacts with APOD (IntAct/BioGRID) [PMID 32296183]; AQP1 (IntAct/BioGRID) [PMID 32296183]; AQP3 (IntAct/BioGRID) [PMID 32296183]; BTN2A2 (IntAct/BioGRID) [PMID 32296183]; CDIPT (IntAct/BioGRID) [PMID 32296183]; CLN6 (IntAct/BioGRID) [PMID 32296183]; CNIH1 (IntAct/BioGRID) [PMID 32296183]; DESI1 (IntAct/BioGRID) [PMID 32296183]; DRAM1 (IntAct/BioGRID) [PMID 32296183]; FAM3C (IntAct/BioGRID) [PMID 32296183]; FUNDC2 (IntAct/BioGRID) [PMID 32296183]; GALNT15 (IntAct/BioGRID) [PMID 32296183]; GIMAP5 (IntAct/BioGRID) [PMID 32296183]; MYADML2 (IntAct/BioGRID) [PMID 32296183]; NINJ2 (IntAct/BioGRID) [PMID 32296183]; NSG1 (IntAct/BioGRID) [PMID 32296183]; PGRMC1 (IntAct/BioGRID) [PMID 32296183]; RTP2 (IntAct/BioGRID) [PMID 32296183]; SCAMP4 (IntAct/BioGRID) [PMID 32296183]; SLC2A5 (IntAct/BioGRID) [PMID 32296183]; SLC30A2 (IntAct/BioGRID) [PMID 32296183]; SLC38A7 (IntAct/BioGRID) [PMID 32296183]; SLC39A9 (IntAct/BioGRID) [PMID 32296183]; SMC3 (IntAct/BioGRID) [PMID 30021884]; TMEM107 (IntAct/BioGRID) [PMID 32296183].
EVI2B interacts with TMEM222 (IntAct/BioGRID) [PMID 32296183]; TMEM60 (IntAct/BioGRID) [PMID 32296183]; TMEM86B (IntAct/BioGRID) [PMID 32296183]; TRAF3IP3 (IntAct/BioGRID) [PMID 32296183]; TRAM1L1 (IntAct/BioGRID) [PMID 32296183]; TUSC3 (BioGRID) [PMID 33961781]; UBIAD1 (IntAct/BioGRID) [PMID 32296183]; VAMP4 (IntAct/BioGRID) [PMID 32296183].